Organism: Gallus gallus
Source: miRDB v6.0
Method: targets predicted by MirTarget, scored from 50 to 100; a score above 80 is most likely real

Predicted targets, score 80 to 90 (2):
- MARK1 (microtubule affinity regulating kinase 1)
- PI4KB (phosphatidylinositol 4-kinase beta)

Predicted targets, score 90 to 100 (1):
KIF1A

Transcript models since retired from RefSeq, score 80 or more (10):
XM_015277092 XM_015277094 XM_015277098 XM_015283899 XM_015277093 XM_015273207 XM_015283900 XM_015277095 XM_015277096 XM_015298224

microRNA: gga-miR-128-2-5p
